Disease: cataract 11 multiple types
Species: Rattus norvegicus
Database: Alliance of Genome Resources disease annotations
Description: A cataract that has material basis in heterozygous mutation in the PITX3 gene on chromosome 10q24.
Identifier: DOID:0110249
Synonyms: CPP4; CTPP4; CTRCT11; posterior polar cataract 11; posterior polar cataract 11 with microphthalmia and neurodevelopmental abnormalities; posterior polar cataract 4
Parent terms: is a autosomal dominant disease; is a autosomal recessive disease; is a cataract
Evidence codes: IEA electronic annotation

Associated genes (1):
- Pitx3 (paired-like homeodomain 3): implicated via orthology, IEA based on PITX3 (Hsa)
